# ARID3B (AT-rich interaction domain 3B)

Organism: Homo sapiens
Source: GTRD 20.06
Method: at least one ChIP-seq meta-cluster of the factor in the promoter, -1000 to +100 bp from the transcription start site

Bound genes (241):
AC004870.4, AC005786.2, AC007494.2, AC008735.1, AC013401.1, AC026495.1, AC099063.1, ADAMTSL5, ADCK1, ADCY10P1, ADCY2, AL133255.1, AL139824.1, AL359710.1, AL392172.1, AL392183.1, AL591623.1, ANGEL1, ANKRD20A8P, AOPEP, ARID1A, ATG16L2, ATP6V1D, ATXN2, BRCA1,
BRD1, BRF1, BTG4, C11orf68, C1orf162, C1orf185, C4BPB, CA11, CAPN1, CATSPER2P2, CCDC181, CCDC39-AS1, CCNYL2, CD44, CDH8, CDK17, CEP192, CEP350, CEP72, CHRM3-AS2, CLDN4, CLEC18B, COLEC12, COX7CP4, CX3CR1,
CYB5R5, DCAF8, DLGAP1-AS4, DMAP1, DPP3, DRAP1, DRC9, EHD1, EIF3M, ENAHP1, ENSG00000132204, ENSG00000145075, ENSG00000173867, ENSG00000181741, ENSG00000184523, ENSG00000188280, ENSG00000197943, ENSG00000215156, ENSG00000215158, ENSG00000215380, ENSG00000224093, ENSG00000224466, ENSG00000224896, ENSG00000225078, ENSG00000225558,
ENSG00000225770, ENSG00000226036, ENSG00000227313, ENSG00000228196, ENSG00000229030, ENSG00000229747, ENSG00000230571, ENSG00000232480, ENSG00000232851, ENSG00000232857, ENSG00000233328, ENSG00000233974, ENSG00000236244, ENSG00000236686, ENSG00000237141, ENSG00000239804, ENSG00000248337, ENSG00000248861, ENSG00000250519, ENSG00000250576, ENSG00000250910, ENSG00000253111, ENSG00000254045, ENSG00000255517, ENSG00000256371,
ENSG00000258917, ENSG00000261782, ENSG00000262140, ENSG00000270257, ENSG00000271509, ENSG00000271888, ENSG00000275856, ENSG00000275945, ENSG00000276670, ENSG00000279011, ENSG00000279243, ENSG00000282995, ENSG00000283208, ENSG00000283618, ENTPD8, EXOSC10, FAM120A, FAM13C, FBRS, FJX1, FRG1HP, GAL, GDF9, GGA3, GRM6,
GSAP, GSE1, H1-10, H3Y1, HDLBP, HIPK1, HNRNPA3P9, HSD17B3, IGHV3-41, IGHVII-22-1, IGHVII-30-1, IL9RP4, IQGAP1, ITGA7, ITGAE, ITPRIP, JARID2, KCTD19, KNTC1, KRTAP9-8, LCNL1, LINC00922, LINC01833, LINC02248, LINC02593,
LINC02607, LOC100130177, LOC100420990, LOC107984807, LOC644269, LOC645482, LRRC74A, MALAT1, MCOLN1, MCUR1, MFSD12, MIR1343, MIR34C, MPPED2, MRPS7, MS4A3, MTND2P29, MUC6, MYC, MYH11, NACAP6, NBPF1, NCOA4, NCOA6, NSF,
NUBP1, NUDCD3, NUP54, OASL, OR2W1-AS1, OTULIN, P3H2, PAPLN, PARN, PASK, PAX6, PGS1, PHF3, PIM3, PIP5K1B, PPIAP88, PPP2R3A, PRF1, PRIM2, PRKCH, PTPN1, PYGO2, QRFP, RASGRP2, RBM4,
RBM4B, RIN1, RN7SKP1, RN7SKP118, RN7SKP226, RN7SKP239, RN7SL413P, RNU4ATAC4P, RNVU1-32, ROCK1P1, RPL10AP4, RPS2P3, RPS2P34, RPTOR, SHANK2, SLC4A8, SPEF2, SSR2, STMND1, STX12, TC2N, TCEAL3, TENM2, TGFB2, TMEM38BP1,
TNNT3, TNRC6A, TRA2A, TRAPPC9, TRAV4, TRGJ1, TSIX, TTLL7-IT1, UNC5B-AS1, USP48, VN2R10P, Y_RNA, ZC3H7A, ZKSCAN8P2, ZNF410, ZNF84
